Gene list: PMC2742312-1479-7364-3-3-221-S10.PDF-4-LYL1 LYL1
Species: Homo sapiens
Database: Enrichr library Rummagene transcription factors
Study: PMC2742312
Set type: gene sets mined from supplementary tables of open-access papers
Resource: https://rummagene.com/

Genes (23):
- ATXN1 (ataxin 1)
- MAP4 (microtubule associated protein 4)
- MAPK13 (mitogen-activated protein kinase 13)
- MAPKAPK3 (MAPK activated protein kinase 3)
- MMP9 (matrix metallopeptidase 9)
- MPP1 (MAGUK p55 scaffold protein 1)
- NR4A2 (nuclear receptor subfamily 4 group A member 2)
- PBXIP1 (PBX homeobox interacting protein 1)
- PDXK (pyridoxal kinase)
- PFN2 (profilin 2)
- PPP1R12B (protein phosphatase 1 regulatory subunit 12B)
- PSMB10 (proteasome 20S subunit beta 10)
- RGS1 (regulator of G protein signaling 1)
- RGS19 (regulator of G protein signaling 19)
- RIMS3 (regulating synaptic membrane exocytosis 3)
- RUNX1 (RUNX family transcription factor 1)
- RYK (receptor like tyrosine kinase)
- SCARB1 (scavenger receptor class B member 1)
- SGCE (sarcoglycan epsilon)
- SKAP2 (src kinase associated phosphoprotein 2)
- SLA (Src like adaptor)
- SLC16A3 (solute carrier family 16 member 3)
- SLC9A6 (solute carrier family 9 member A6)
